Disease: Pontocerebellar hypoplasia type 17
Species: Homo sapiens
Database: Orphanet rare diseases and associated genes
Description: A rare subtype of pontocerebellar hypoplasia characterized by global developmental delay, motor impairment, axial hypotonia and distal hypotonia as well as severe brainstem dysfunctions (feeding and respiratory difficulties, central apnea, bradycardia). Other variable clinical features can include ophtalmological, cardiac and gastrointestinal anomalies, facial dysmorphism and epilepsy. This subtype is associated with perinatal lethality. Brain imaging usually shows cerebellar hypoplasia together with brainstem hypoplasia.
Identifier: ORPHA:728521
Parent terms: is a Pontocerebellar hypoplasia

Associated genes (1):
- PRDM13 (PR/SET domain 13): disease-causing germline mutation(s) (loss of function), PMID:35390279
